Organism: Xenopus tropicalis
Source: Alliance of Genome Resources disease annotations
Evidence codes: IEA electronic annotation

Associated genes (4):
- adamts5 (ADAM metallopeptidase with thrombospondin type 1 motif 5): marker via orthology, IEA based on Adamts5 (Rno)
- arsb (arylsulfatase B): implicated via orthology, IEA based on ARSB (Hsa), Arsb (Mmu), Arsb (Rno); IEA based on ARSB (Hsa), Arsb (Rno)
- tnf (tumor necrosis factor): marker via orthology, IEA based on Tnf (Rno)
- tnfsf11 (TNF superfamily member 11): marker via orthology, IEA based on Tnfsf11 (Rno)

Disease: mucopolysaccharidosis VI
A mucopolysaccharidosis characterized by a deficiency of the lysosomal enzyme N-acetylgalactosamine 4-sulfatase.
Identifier: DOID:12800
Synonyms: ARSB deficiencies; ARSB deficiency; arylsulfatase B deficiencies; Arylsulfatase B Deficiency; deficiency of N-acetylgalactosamine-4-sulfatase; Maroteaux Lamy Syndrome
Parent terms: is a mucopolysaccharidosis
